# BL4037 (CORO1A)

Organism: Homo sapiens
Source: Harmonizome dataset NURSA Protein Complexes
Set type: protein complex
Association: protein-protein complex associations by identification of protein in complex recovered using IP-MS
Measurement: protein complex by immuno-precipitation followed by mass spectrometry

Genes (120):
SCX, DDX5, GSTP1, GSTM2, MAP1B, EEF1A1, PSMA3, HSPA8, JUP, DNAJC11, ZBTB2, TARDBP, TUBG1, RNF180, RPL11, S100A9, ACTB, MAFA, FABP5, PKM, LMNA, BEND3, PRDX1, FASN, NAE1,
TUBB, LYZ, LPIN1, SRRM1, ANXA2, DSC3, NDRG1, TGM3, LACRT, TACC1, NCCRP1, PCBP1, RLF, RPLP2, ST18, TXN, UBQLN1, HSPA6, CBR1, CLCF1, UBC, DCD, HAL, TGM1, HNRNPK,
HSPA1A, HAO1, TOP2A, KPLCE, HSP90AB1, RPS4Y1, MATR3, FREM1, AZGP1, FOXP1, PRPF19, S100A7, POF1B, POLDIP3, PIK3CA, SERPINB12, TUBB4B, PCBP2, PRDX2, SHKBP1, CASP14, GAPDH, SMG1, LTF, NFYA,
S100A8, HSPB1, TRIP13, DSG1, KCTD3, CCT2, ID3, RUVBL1, CAT, DDX39A, ZNF541, HRNR, MYL12B, GSDMA, ZKSCAN1, FLG2, TUBA1C, DAOA, ECM1, HSPA5, HIBCH, CDSN, PIP, MRNIP, ZSWIM9,
PGAP1, CPS1, FOXF1, ARG1, MYL6, ERH, LAMP1, RUVBL2, BLMH, SERPINB3, DSP, MOCOS, UBA3, LGALS7B, TCF3, DNAJC1, CALML5, RASSF4, PKP1, ENO1
